# GO0010977 negative regulation of neuron projection development

Organism: Mus musculus
Source: miEAA, miRWalk GO mature

microRNAs (17):
- mmu-miR-223-3p
- mmu-miR-122-5p
- mmu-miR-324-3p
- mmu-miR-425-5p
- mmu-miR-541-5p
- mmu-miR-181a-5p
- mmu-miR-26a-5p
- mmu-miR-758-3p
- mmu-miR-16-5p
- mmu-miR-7b-5p
- mmu-miR-9-5p
- mmu-miR-362-5p
- mmu-miR-15a-5p
- mmu-miR-301b-3p
- mmu-miR-136-5p
- mmu-miR-340-5p
- mmu-miR-17-5p
